Organism: Dictyostelium discoideum
Source: Gene Ontology annotations
Aspect: molecular function
Evidence codes: IBA biological aspect of ancestor

Genes annotated directly (1):
- DDB_G0281319 (hypothetical protein): enables, IBA

GO term: deubiquitinase activator activity
Binds to and increases the activity of a deubiquitinase.
Identifier: GO:0035800
Parent terms: is a peptidase activator activity
